GO term: regulation of signaling
Species: Rattus norvegicus
Database: Gene Ontology annotations
Description: Any process that modulates the frequency, rate or extent of a signaling process.
Identifier: GO:0023051
Parent terms: is a regulation of biological process
Regulates: regulates signaling
Child terms with annotated genes: regulation of receptor recycling (31); regulation of signal transduction (3319); positive regulation of signaling (2093); negative regulation of signaling (1687); regulation of hormone secretion (350); regulation of Wnt protein secretion (5); regulation of trans-synaptic signaling (776); regulation of synaptic signaling by nitric oxide (2)
Aspect: biological process
Further genes annotated only to more specific terms: 3875
Evidence codes: IBA biological aspect of ancestor; IEA electronic annotation

Genes annotated directly (2):
- Gnrh1 (gonadotropin releasing hormone 1): involved in, IBA
- Mturn (maturin, neural progenitor differentiation regulator homolog): involved in, IBA

Genes annotated directly: involved in, IEA (20):
Adora2b Prkcg Hip1 Cbl Cblc Rptor Adora1 Adora2a Nedd4 Nrg1 Madd Itsn1 Lif Neurl1 Lmo7 Cblb Osm Adora3 Gsg1l Plk3
